# MP_ABNORMAL_TRIGEMINAL_V_MESENCEPHALIC_NUCLEUS_MORPHOLOGY

Organism: Mus musculus
Source: MSigDB 2026.2.Mm, Mammalian Phenotype Ontology

any structural anomaly of the group of sensory neurons residing in a long, narrow plate in the midbrain; axons pass with the trigeminal nerve

Members (7):
- Lef1 (lymphoid enhancer binding factor 1)
- Sod2 (superoxide dismutase 2, mitochondrial)
- Ntf3 (neurotrophin 3)
- Otx1 (orthodenticle homeobox 1)
- Otx2 (orthodenticle homeobox 2)
- Kif2a (kinesin family member 2A)
- Bdnf (brain derived neurotrophic factor)

Exact source: MP:0000906
